microRNA set: TSC2
Species: Homo sapiens
Database: miEAA, NPInter precursor

microRNAs (2):
hsa-mir-194-2, hsa-mir-98
